Phenotype: adult behavior
Species: Danio rerio
Database: ZFIN single-gene phenotypes, by affected structure or process
Description: Behavior in a fully developed and mature organism.
Identifier: GO:0030534
Synonyms: adult behavioral response to stimulus; adult behaviour; adult behavioural response to stimulus
Parent terms: is a behavior
Child terms with annotated genes: adult feeding behavior (5); adult locomotory behavior (3); behavioral response to nicotine (3)
Aspect: biological process

Genes whose perturbation gives this phenotype (3):
- sult4a1 (sulfotransferase family 4A, member 1): (process quality) sult4a1<uab2/uab2> (AB) ZDB-PUB-150503-2
- gja5b (gap junction protein, alpha 5b): (process quality) gja5b<unspecified> ZDB-PUB-161224-13; (process quality) gja5b<t1/t1> ZDB-PUB-130611-18
- slc6a3 (solute carrier family 6 member 3): (process quality) slc6a3<zf1089/zf1089> ZDB-PUB-170415-6

Further genes annotated to more specific terms (11):
- nr3c1 (nuclear receptor subfamily 3, group C, member 1 (glucocorticoid receptor))
- cct8 (chaperonin containing TCP1, subunit 8 (theta))
- gabbr1b (gamma-aminobutyric acid type B receptor subunit 1b)
- edar (ectodysplasin A receptor)
- trpm7 (transient receptor potential cation channel, subfamily M, member 7)
- chrna1 (cholinergic receptor nicotinic alpha 1 subunit)
- nkx3-2 (NK3 homeobox 2)
- tesmin (testis expressed metallothionein like protein)
- gnrh2 (gonadotropin releasing hormone 2)
- rfc2 (replication factor C (activator 1) 2)
- shank3b (SH3 and multiple ankyrin repeat domains 3b)
